Organism: Homo sapiens
Source: ChEA3 tissue library, adipose
Content: genes co-expressed with the factor in samples of this tissue

Co-expressed genes (300):
PRMT1P1, RP11-3M1.3, TYRO3P, PRDM9, TNPO1P1, GPX2, SON, DDX50P1, CERS3, RP13-1056D16.2, POF1B, KRT18P15, DNAH12, ARMC3, RP11-1394O16.1, SERBP1P6, HSPE1P13, PRB3, RCC2P4, AC109631.1, RP11-215G15.4, SETP10, AC005042.2, USP34, MAGI3,
PURA, AC011242.5, MACF1, GJA6P, AC073109.2, DOCK4, CH17-125A10.1, ADGB, RP11-673D15.8, DNAH6, AC004824.1, AC004824.2, APOBEC2, RNF113B, RP5-1198O20.5, CLUHP6, TEX35, FAM81B, RP11-190A12.7, RP11-758G22.1, CHRM5, CYP2A7, RP11-1110J8.1, SMG1, RP11-142L4.2,
SERPINA10, RP1-130L23.1, TSPYL6, CEP295NL, B4GALNT2, CAPNS2, RP11-352B15.5, DDX6, DYRK1A, RP11-443F16.1, RP11-561N12.1, PRDM14, LHFPL5, RP11-747H12.4, ATAD2B, KDM6A, MON2, ZNF750, RP11-139K1.2, AGO1, BLTP1, RP11-361M4.1, ZNF207, RP6-99M1.1, RP11-106D4.3,
PSAT1P2, RP3-509L4.3, AC087499.5, DNAI1, RP1-315G1.1, RP11-467N20.7, MYH1, MYH6, RP11-296O14.2, AC010894.4, THUMPD3P1, RP11-99A14.1, NFIB, HMGB3P13, GSTA5, TNRC6A, KRT17P3, RP11-12M9.3, QKI, RP11-829H16.5, BMPR2, DSC1, MSL2, RP11-411B10.5, RP11-220H4.6,
AL365202.1, MYH4, MYH13, KRT73, KRT8P4, RP11-109P14.2, IGBP1P5, PGAM1P2, NF1P3, CTD-2643K12.1, RP11-239C9.1, CTD-2544L4.1, RP11-345I18.4, TRAPPC3L, RPEP4, LCE4A, CSRP3, RPL21P43, KRT8P40, RP1-52J10.9, SH3GL1P2, RP1-43O17.1, LIPK, FMO5, AC104058.1,
MYL7, SOX1, LCE1D, RP11-342M1.6, KRT8P13, CHCHD3P3, GGNBP1, FARSBP1, KRT74, SOX2, KRT76, ACTG1P12, RP11-716A19.3, KRT17P1, LCE2D, KRT8P11, LCE5A, FABP3P2, CPEB3, CDK13, LCE1F, RP11-397E7.2, FTH1P24, KRT17P2, VSIG8,
LCE1A, KRT15, ARFGEF1, HMGB3P27, LCE2B, IFNW1, TRIP12, BMI1P1, ALOXE3, MAP2K4P1, LCE1C, DPP3P2, RP11-613F22.6, DNAH3, LORICRIN, RP11-2A1.1, VDAC1P3, POU5F1P5, HNRNPA1P51, RP11-37J13.1, RP11-454F8.2, KLK13, CHCHD3P1, ASB4, RP11-20L24.1,
RP11-288H12.3, LCE1B, KRT13, RP4-654C18.1, ELF5, SERPINB10, FDPSP1, ATP5MGL, INSYN2A, KRT75, RABGAP1L, KRT6B, RP11-293D9.2, MYH8, DGKH, CPN2, KRT32, CELF1, SMARCE1P1, RP1-261D10.1, AC002400.1, SERPINB12, HUWE1, UBR5, RP11-115P21.1,
VCPIP1, AC006026.9, CTB-23I7.2, MKLN1, PPP1R12BP1, HIPK3, BARX2, TNNI3, LCE1E, RP11-359B20.1, CTAGE12P, ACSBG1, AC091492.2, NDUFB9P2, INO80D, SMAD4, CFAP69, RP11-807E13.3, C1DP2, COX6CP16, MTND5P25, CYCSP1, EFL1P1, KRT4, SERPINB5,
AL354822.1, KRT89P, DPP3P1, MYH7, SETD5, RPS4XP20, ARL4AP1, USP9X, RP3-352A20.1, UBE2D3P2, CTD-2179L22.1, NPM1P50, COX6CP10, RPL15P1, RAD17P1, GAPDHP41, EEF1DP3, RP11-12P19.2, RP11-967K21.2, PLCXD2, MBNL1, SULT1D1P, NDUFB5P1, SFN, RP11-96J19.1,
RP11-555H23.1, RP11-511H9.3, CYCSP38, NONOP2, DNAJB1P1, OR5M3, ATP2A1, CRYBG3, RP1-128O3.5, RP11-35N6.6, PPP1R3A, AC005077.7, RP11-672L10.5, KRT19, BLACE, ATP5PBP7, CNOT6L, GAPDHP44, RP11-54I5.1, RP11-524L6.2, ARHGAP42P1, RC3H1, ABCA12, RP11-267D19.2, AC090945.1,
ALOX12B, ABRA, PBX1, PHC3, XKRX, AC083862.6, CACYBPP2, ATF7IP, ZNF471, AC007327.6, ZBTB37, AL596220.1, PCLO, ABCD1P5, RP13-93L13.2, TCF4, RP5-966M1.4, AC016772.4, VPS13C, NIPBL, WBP11P1, TIMM9P2, IFNK, DOCK11P1, RPS4XP7

Transcription factor: DMRT1 (doublesex and mab-3 related transcription factor 1)
